aspartate carbamoyltransferase activity
Sus scrofa, Gene Ontology annotations

Catalysis of the reaction: L-aspartate + carbamoyl phosphate = N-carbamoyl-L-aspartate + H+ + phosphate.

Identifier: GO:0004070
Parent terms: is a carboxyl- or carbamoyltransferase activity
Aspect: molecular function
Evidence codes: IBA biological aspect of ancestor; IEA electronic annotation

Genes annotated directly (1):
- CAD (carbamoyl-phosphate synthetase 2, aspartate transcarbamylase, and dihydroorotase): enables, IEA; IBA
